Set: PMC6547541-13059 2019 1713 MOESM2 ESM.xlsx-Eig UP-Unnamed 24
Species: Homo sapiens
Database: Enrichr library Rummagene signatures
Study: PMC6547541
Set type: gene sets mined from supplementary tables of open-access papers
Resource: https://rummagene.com/

Labelled up (70):
- GSTP1 (glutathione S-transferase pi 1)
- HLA-DMB (major histocompatibility complex, class II, DM beta)
- HLA-DRB1 (major histocompatibility complex, class II, DR beta 1)
- HLA-DRB3 (major histocompatibility complex, class II, DR beta 3)
- HLA-DRB4 (major histocompatibility complex, class II, DR beta 4)
- HLA-DRB5 (major histocompatibility complex, class II, DR beta 5)
- IFIT2 (interferon induced protein with tetratricopeptide repeats 2)
- KCNMA1 (potassium calcium-activated channel subfamily M alpha 1)
- KCNQ4 (potassium voltage-gated channel subfamily Q member 4)
- KRT8 (keratin 8)
- LARP1 (La ribonucleoprotein 1, translational regulator)
- LGALS9 (galectin 9)
- LGALS9B (galectin 9B)
- LGALS9C (galectin 9C)
- LRRC8E (leucine rich repeat containing 8 VRAC subunit E)
- MGAT4B (alpha-1,3-mannosyl-glycoprotein 4-beta-N-acetylglucosaminyltransferase B)
- MUC20 (mucin 20, cell surface associated)
- NCK2 (NCK adaptor protein 2)
- NEUROD1 (neuronal differentiation 1)
- NFASC (neurofascin)
- NKX2-2 (NK2 homeobox 2)
- NR6A1 (nuclear receptor subfamily 6 group A member 1)
- PF4 (platelet factor 4)
- PF4V1 (platelet factor 4 variant 1)
- PIGR (polymeric immunoglobulin receptor)
- POU2F3 (POU class 2 homeobox 3)
- PPP1R14B (protein phosphatase 1 regulatory inhibitor subunit 14B)
- PROM2 (prominin 2)
- PSD (pleckstrin and Sec7 domain containing)
- PSME1 (proteasome activator subunit 1)
- PTPRN (protein tyrosine phosphatase receptor type N)
- PYCARD (PYD and CARD domain containing)
- RALY (RALY heterogeneous nuclear ribonucleoprotein)
- RASSF9 (Ras association domain family member 9)
- RCC2 (regulator of chromosome condensation 2)
- RGMA (repulsive guidance molecule BMP co-receptor a)
- RGS11 (regulator of G protein signaling 11)
- RGS3 (regulator of G protein signaling 3)
- RHBDF1 (rhomboid 5 homolog 1)
- RIPPLY2 (ripply transcriptional repressor 2)
- RRAS (RAS related)
- RUNDC3A (RUN domain containing 3A)
- SFRP5 (secreted frizzled related protein 5)
- SHMT1 (serine hydroxymethyltransferase 1)
- SLC38A3 (solute carrier family 38 member 3)
- SPNS2 (SPNS lysolipid transporter 2, sphingosine-1-phosphate)
- SPTBN4 (spectrin beta, non-erythrocytic 4)
- SRF (serum response factor)
- SSH3 (slingshot protein phosphatase 3)
- STAP2 (signal transducing adaptor family member 2)
- SV2A (synaptic vesicle glycoprotein 2A)
- SYP (synaptophysin)
- SYT7 (synaptotagmin 7)
- TAX1BP3 (Tax1 binding protein 3)
- TESC (tescalcin)
- TMEM63A (transmembrane protein 63A)
- TMSB4X (thymosin beta 4 X-linked)
- TRIM6 (tripartite motif containing 6)
- TRIOBP (TRIO and F-actin binding protein)
- TSPYL2 (TSPY like 2)
- TUBB4A (tubulin beta 4A class IVa)
- TXN (thioredoxin)
- UGT2B10 (UDP glucuronosyltransferase family 2 member B10)
- UGT2B11 (UDP glucuronosyltransferase family 2 member B11)
- UGT2B15 (UDP glucuronosyltransferase family 2 member B15)
- UGT2B17 (UDP glucuronosyltransferase family 2 member B17)
- UGT2B28 (UDP glucuronosyltransferase family 2 member B28)
- UGT2B4 (UDP glucuronosyltransferase family 2 member B4)
- UGT2B7 (UDP glucuronosyltransferase family 2 member B7)
- WFS1 (wolframin ER transmembrane glycoprotein)
